GO term: phosphatidic acid transfer activity
Species: Mus musculus
Database: Gene Ontology annotations
Description: Removes a phosphatidic acid from a membrane or a monolayer lipid particle, transports it through the aqueous phase while protected in a hydrophobic pocket, and brings it to an acceptor membrane or lipid particle. Phosphatidic acid refers to a glycophospholipids with, in general, a saturated fatty acid bonded to carbon-1, an unsaturated fatty acid bonded to carbon-2, and a phosphate group bonded to carbon-3.
Identifier: GO:1990050
Synonyms: intermembrane PA transfer activity; phosphatidic acid carrier activity
Parent terms: is a phospholipid transfer activity
Aspect: molecular function
Evidence codes: IBA biological aspect of ancestor; IEA electronic annotation; ISO sequence orthology; ISS sequence or structural similarity

Genes annotated directly (7):
- Pitpnc1 (phosphatidylinositol transfer protein, cytoplasmic 1): enables, ISS; ISO
- Pltp (phospholipid transfer protein): enables, IBA; IEA; ISO
- Prelid1 (PRELI domain containing 1): contributes to, IEA; ISO | enables, IBA
- Prelid2 (PRELI domain containing 2): enables, IBA
- Prelid3a (PRELI domain containing 3A): enables, IBA; IEA; ISO
- Prelid3b (PRELI domain containing 3B): enables, IBA
- Triap1 (TP53 regulated inhibitor of apoptosis 1): contributes to, ISS; IBA; IEA; ISO
